TG(16:0/22:6(4Z,7Z,10Z,13Z,16Z,19Z)/20:4(8Z,11Z,14Z,17Z))
Homo sapiens, Harmonizome dataset HMDB Metabolites of Enzymes

Link: http://www.hmdb.ca/metabolites/HMDB44636
Set type: metabolite
Association: protein-metabolite associations by manual literature curation
Measurement: association by literature curation

Genes (34):
LIPG, LIPA, APOA4, LIPC, LIPE, MOGAT2, APOA1, APOB, P4HB, PLB1, PNPLA4, CES1, MGLL, DGAT1, SLC27A1, APOA5, CEL, MTTP, PNLIPRP1, PNPLA3, MOGAT1, DGAT2, CD36, MOGAT3, LIPF,
CPT2, APOE, CPT1B, CPT1A, LPL, PNLIP, PNLIPRP2, APOC3, CETP
